Organism: Homo sapiens
Source: singleCellBase
Tissue: Hair

Markers, PMID 31676413 (1):
ACTA2

Cell type: Mesenchymal cells, Hair
Papers: Defining transcriptional signatures of Human hair follicle cell states
